anti-sigma factor antagonist activity
Escherichia coli K-12, Gene Ontology annotations

The function of binding to an anti-sigma factor and stopping, preventing or reducing the rate of its activity.

Identifier: GO:0043856
Synonyms: anti-anti-sigma factor activity
Parent terms: is a transcription regulator activity
Aspect: molecular function
Evidence codes: EXP inferred from experiment; IDA direct assay; IEA electronic annotation; IMP mutant phenotype

Genes annotated directly (4):
- iraP (anti-adaptor protein IraP): enables, IDA PMID:16600914
- iraM (anti-adaptor protein IraM): enables, IDA PMID:18383615
- rseP (intramembrane zinc metalloprotease RseP): enables, IMP PMID:12183368; EXP PMID:12183369; IDA PMID:19706448
- iraD (anti-adaptor protein IraD): enables, IDA PMID:18383615; IEA
